Organism: Homo sapiens
Source: MSigDB 2026.2.Hs, GO biological process

Members (9):
- MACROH2A1 (macroH2A.1 histone)
- FLNA (filamin A)
- ACTR6 (actin related protein 6)
- MAF1 (MAF1 negative regulator of RNA polymerase III)
- SMARCA5 (SNF2 related chromatin remodeling ATPase 5)
- NOP53 (NOP53 ribosome biogenesis factor)
- MACROH2A2 (macroH2A.2 histone)
- DDX21 (DExD-box helicase 21)
- CREBBP (CREB binding lysine acetyltransferase)

Gene set: GOBP_NEGATIVE_REGULATION_OF_TRANSCRIPTION_BY_RNA_POLYMERASE_I
negative regulation of transcription by RNA polymerase I
Exact source: GO:0016479
